Tendonitis
Homo sapiens, Human Phenotype Ontology gene annotations

Inflammation of a tendon.

Identifier: HP:0025230
Synonyms: Teninitis
Parent terms: is a Abnormal tendon morphology

Genes with this phenotype in their diseases (1):
- NOD2 (nucleotide binding oligomerization domain containing 2): Blau syndrome (OMIM:186580)
